microRNA set: Defects in vitamin and cofactor metabolism
Species: Homo sapiens
Database: miEAA, miRPathDB Reactome mature

microRNAs (2):
hsa-miR-3064-3p hsa-miR-5590-5p
